Organism: Mus musculus
Source: Gene Ontology annotations
Aspect: molecular function
Evidence codes: IBA biological aspect of ancestor; IDA direct assay; IEA electronic annotation; ISO sequence orthology

Genes annotated directly (1):
- Ntrk2: enables, IDA PMID:16801538; IBA; ISO; IEA

GO term: brain-derived neurotrophic factor receptor activity
Combining with a brain-derived neurotrophic factor and transmitting the signal across the plasma membrane to initiate a change in cell activity.
Identifier: GO:0060175
Synonyms: BDNF-activated receptor activity; brain-derived neurotrophic factor-activated receptor activity
Parent terms: is a transmembrane receptor protein tyrosine kinase activity; is a neurotrophin receptor activity
